# adult posterior hindgut

Organism: Drosophila melanogaster
Source: Alliance of Genome Resources curated wild-type expression

Posterior-most region of the adult hindgut. It consists of a broadly expanded rectal sac (rectal ampulla) that tapers posteriorly to the narrow rectum proper, terminating at the anus. Protruding from the walls into the lumen of the rectal sac are two pairs of conical rectal papillae.

Genes expressed here (9):
- dsx (doublesex): (adult stage, in situ reporter) PMID:20454565; (adult stage, in situ reporter) PMID:24991959
- Vha44 (Vacuolar H[+] ATPase 44kD subunit): (adult stage, RNA in situ) PMID:15855386
- Vha55 (Vacuolar H[+]-ATPase 55kD subunit): (adult stage, in situ reporter) PMID:8940044
- VhaAC39-1 (Vacuolar H[+] ATPase AC39 subunit 1): (adult stage, RNA in situ) PMID:15855386
- AstA (Allatostatin A): (adult stage, in situ reporter) PMID:22345563
- Vha26 (Vacuolar H[+]-ATPase 26kD subunit): (adult stage, RNA in situ) PMID:15855386
- Vha100-2 (Vacuolar H[+] ATPase 100kD subunit 2): (adult stage, RNA in situ) PMID:15855386
- EcR (Ecdysone receptor): (adult stage, immunohistochemistry) PMID:21507325
- yin (yin): (adult stage, northern) PMID:9730971; (adult stage, western) PMID:9730971

Further genes annotated to more specific terms (2):
eve RYa

Identifier: FBbt:00003144
Synonyms: adult rectum; posterior intestine
Parent terms: is a rectum; part of adult hindgut
Child terms with annotated genes: adult rectal valve (1); adult posterior hindgut circular muscle cell (1); adult rectal sac (2)
